Organism: Drosophila melanogaster
Source: FlyBase phenotype annotations (phenotypic class, or the anatomical structure affected)

Genes whose perturbation gives this phenotype (123):
- stmA (stambha A): stmA<7> (embryonic stage) PMID:8150294; stmA<12> (embryonic stage) PMID:8150294
- S (Star): S<unspecified>
- dhd (deadhead): dhd<P8> (maternal effect) PMID:7516301; dhd<J5> (maternal effect) PMID:7516301
- nanos (nanos): nanos<ΔEX> (embryonic stage, maternal effect) PMID:20953170; nanos<ΔTCE.nanos> PMID:10228172; nanos<ΔTCE+HDE> PMID:10228172
- ea (easter): ea<3> (embryonic stage) PMID:2492450
- bs (blistered): bs<Ebr292> PMID:14668390
- ems (empty spiracles): ems<btd.PS> PMID:10830964
- fs(1)M3 (female sterile (1) M3): fs(1)M3<1901> PMID:10511556; fs(1)M3<1901> (maternal effect) PMID:2123163; fs(1)M3<1901> (maternal effect) PMID:12814553
- pnt (pointed): pnt<unspecified>
- Sec61alpha (Sec61 alpha subunit): Sec61α<1> PMID:20112345
- daeh: daeh<1>
- wol (wollknaeuel): wol<1> (germline clone) PMID:21199819; wol<e04276> (germline clone) PMID:21199819; wol<unspecified> (germline clone, maternal effect) PMID:15166158
- fkh (fork head): fkh<unspecified>
- cnc (cap-n-collar): cnc<05561> (larval stage) PMID:7867505; cnc<EB6> (larval stage) PMID:7867505; cnc<VL70> (larval stage) PMID:7867505; 1 more
- X-136-10 (X-136-10): X-136-10<X-136-10>
- fs(2)mel4 (female sterile (2) maternal effect lethal 4): fs(2)mel4<2> (maternal effect); fs(2)mel4<1> (maternal effect)
- HDAC1 (Histone deacetylase 1): HDAC1<04556> (germline clone) PMID:10485845
- Raf (Raf oncogene): Raf<11> PMID:9811584; Raf<LE78> (maternal effect, somatic clone) PMID:12050143
- peb (pebbled): peb<hnt-E8> PMID:8625823; peb<X001> (embryonic stage) PMID:9187140
- tup (tailup): tup<1> PMID:8625823
- tll (tailless): tll<1>
- Cbl (Cbl proto-oncogene): Cbl<F165> (maternal effect, somatic clone) PMID:11051547; Cbl<F165> (germline clone, rescuable maternal effect) PMID:11051547; Cbl<1> PMID:10918586
- slf (schlaff): slf<unspecified>
- nub (nubbin): nub<hs.PC> PMID:8518192
- hid (head involution defective): hid<H109> PMID:1752422; hid<H89> PMID:1752422; hid<A329> PMID:1752422; 2 more
- dpp (decapentaplegic): dpp<H91> PMID:8852848; dpp<hr4> PMID:8852848; dpp<hr27> PMID:8852848; 3 more
- fs(1)N (female sterile (1) Nasrat): fs(1)N<12> (maternal effect) PMID:2123163; fs(1)N<1> (maternal effect) PMID:2123163
- y (yellow): y<RU>
- phyl (phyllopod): phyl<2> (germline clone) PMID:8770593
- dsh (dishevelled): dsh<3> PMID:9716412
- Osi6 (Osiris 6): Osi6<DSRed-KO> (embryonic stage) PMID:31006566
- X-195-35 (X-195-35): X-195-35<X-195-35>
- kis (kismet): kis<1> (germline clone) PMID:10021337
- piwi (P-element induced wimpy testis): piwi<1> (embryonic stage, maternal effect) PMID:20953170
- qm (quemao): qm<L14.4> PMID:9611212
- sic (sichel): sic<unspecified> (maternal effect); sic<1> (maternal effect, cold sensitive)
- X-40-2 (X-40-2): X-40-2<X-40-2>
- rho (rhomboid): rho<PΔ16> PMID:1363086; rho<7M43>
- Sry-delta (Serendipity delta): Sry-δ<14> PMID:1516821
- l(2)gd1 (lethal (2) giant discs 1): l(2)gd1<d3> PMID:2016052; l(2)gd1<1> PMID:2016052
- pum (pumilio): pum<680> PMID:12015297
- 2L-311-30 (2L-311-30): 2L-311-30<2L-311-30> (germline clone, maternal effect)
- fai (faint): fai<unspecified>
- Osi7 (Osiris 7): Osi7<DSRed-KO> (embryonic stage) PMID:31006566
- Su(var)3-9 (Suppressor of variegation 3-9): Su(var)3-9<ptn> (maternal effect) PMID:11238407
- Sec24CD (Secretory 24CD): Sec24CD<G200>; Sec24CD<IP> PMID:20520821; Sec24CD<1> PMID:20520821
- nkd (naked cuticle): nkd<3> PMID:10693810; nkd<2> PMID:10693810
- btd (buttonhead): btd<MD808> (ventral) PMID:14561634; btd<XG> PMID:10220418
- robo2 (roundabout 2): robo2<S4-14> PMID:11472832
- spo (spook): spo<unspecified>
- tyn (trynity): tyn<1> (larval stage) PMID:30576352; tyn<2> (larval stage) PMID:30576352
- knk (knickkopf): knk<4> PMID:12019232; knk<1> PMID:12019232; knk<2> PMID:12019232; 1 more
- Taldo (Transaldolase): tal<unspecified> PMID:17439302
- rtv (retroactive): rtv<11> PMID:12019232; rtv<11> PMID:15844167; rtv<11>
- Bin1 (Bicoid interacting protein 1): Bin1<R7-18> (germline clone) PMID:15649476
- ovo (ovo): ovo<D3> (maternal effect) PMID:10648246
- fs(2)mel6 (female sterile (2) maternal effect lethal 6): fs(2)mel6<1> (maternal effect)
- ush (u-shaped): ush<2> PMID:8625823
- shd (shade): shd<1>; shd<unspecified>
- bcd (bicoid): bcd<NRE1> PMID:12015297; bcd<+t8> PMID:9118810; bcd<A52-56.Tag:HA> PMID:11923203; 1 more
- grn (grain): grn<unspecified>
- gl(3R)70-22 (gl(3R)70-22): gl(3R)70-22<3R-70-22> (germline clone, maternal effect)
- sad (shadow): sad<1>; sad<unspecified>
- CSN4 (COP9 signalosome subunit 4): CSN4<null> PMID:12223399
- X-72-7 (X-72-7): X-72-7<X-72-7>
- Btk (Bruton tyrosine kinase): Btk<k00206> PMID:9660965; Btk<k00206> PMID:11014822; Btk<k05610> PMID:9660965
- spi (spitz): spi<unspecified>
- tkv (thickveins): tkv<8> PMID:7720555
- eya (eyes absent): eya<E(P)10> PMID:9527880; eya<D1> PMID:9527880
- fs(1)h (female sterile (1) homeotic): fs(1)h<PA> PMID:18264999; fs(1)h<rnc> PMID:18264999
- osk (oskar): osk<bcd.3UTR.A7> PMID:9334316
- Pu (Punch): Pu<unspecified>
- Nmt (N-myristoyl transferase): Nmt<j1C7> PMID:11139338
- grh (grainy head): grh<IM>; grh<370> (embryonic stage); grh<436> (embryonic stage); 2 more
- cnk (connector enhancer of ksr): cnk<unspecified> (germline clone) PMID:9927462
- Scr (Sex combs reduced): Scr<hs.PG> (embryonic stage) PMID:8095481
- emc (extra macrochaetae): emc<20> PMID:8843398
- kn (knot): kn<col-2> PMID:10477305; kn<hs.PS> (heat sensitive) PMID:10477305; kn<col-1> PMID:10477305; 3 more
- kkv (krotzkopf verkehrt): kkv<unspecified>; kkv<DZ8> PMID:12019232; kkv<JH9> PMID:12019232; 3 more
- sro (shroud): sro<unspecified>
- gny (garnysstan): gny<f04215> (germline clone) PMID:21199819
- hth (homothorax): hth<dtl-S132307b>; hth<dtl-S142204>
- pyd (polychaetoid): pyd<J14> PMID:8843398
- oc (ocelliless): oc<hs.PR> PMID:9676197
- Fs(2)Bar (Female sterile (2) Barsa): Fs(2)Bar<4> PMID:2503422
- tsl (torso-like): tsl<unspecified>
- hb (hunchback): hb<b16> PMID:3100363; hb<bs23> PMID:3100363; hb<b1> PMID:3100363; 4 more
- scw (screw): scw<2> (embryonic stage) PMID:7958918
- ftz-f1 (ftz transcription factor 1): ftz-f1<hs.PM> (heat sensitive) PMID:11060234
- fs(2)mel2 (female sterile (2) maternal effect lethal 2): fs(2)mel2<1>; fs(2)mel2<2>
- Src42A (Src oncogene at 42A): Src42A<myri> PMID:10634792; Src42A<E1> PMID:10634792
- nej (nejire): nej<3> PMID:9326945
- Hira (hira): Hira<185b> (maternal effect) PMID:10837127
- alpha-Cat (alpha Catenin): α-Cat<1> (embryonic stage) PMID:22266901; α-Cat<3> (embryonic stage) PMID:22266901; α-Cat<2> (embryonic stage) PMID:22266901
- dos (daughter of sevenless): dos<P115> (germline clone) PMID:10882065
- mmy (mummy): mmy<unspecified>
- aop (anterior open): aop<e2d> (embryonic stage) PMID:8575295
- Polr2B (RNA polymerase II subunit B): Polr2B<3R-112-6> (germline clone, maternal effect); Polr2B<3R-92-38> (germline clone, maternal effect)
- lab (labial): lab<AAA.hs> PMID:8665855; lab<hs.PC> PMID:8665855; lab<14> PMID:8566751
- trk (trunk): trk<Δ> PMID:26508274
- eIF4A (eukaryotic translation initiation factor 4A): eIF4A<YE9> PMID:15972466
- sqh (spaghetti squash): sqh<A21.Tag:FLAG> (germline clone) PMID:9927594
- dl (dorsal): dl<19> (maternal effect) PMID:2492966; dl<20> (maternal effect) PMID:2492966; dl<17> (maternal effect) PMID:2492966; 8 more
- Sec23 (Secretory 23): Sec23<CK> PMID:20520821; Sec23<9G> PMID:20520821
- hkb (huckebein): hkb<1> PMID:8812058; hkb<62> PMID:8812058
- en (engrailed): en<hs.3> (heat sensitive) PMID:3151689
- cta (concertina): cta<4> (maternal effect) PMID:2492966; cta<2> (maternal effect) PMID:2492966; cta<3> (maternal effect) PMID:2492966; 2 more
- Antp (Antennapedia): Antp<1,2,3,4.E.hs> PMID:9171376
- l(2)gl (lethal (2) giant larvae): l(2)gl<4>; l(2)gl<ts3> PMID:11493541
- Parp1 (Poly-(ADP-ribose) polymerase 1): Parp1<CH1> PMID:12183365
- qs (quicksilver): qs<ftd-IV8>; qs<EH497> PMID:8608920
- uif (uninflatable): uif<2B7> PMID:19818339
- gl(2L)179-26 (gl(2L)179-26): gl(2L)179-26<2L-179-26> (germline clone, maternal effect)
- hep (hemipterous): hep<r75> PMID:8521475; hep<r75> (germline clone) PMID:8521475
- sim (single-minded): sim<unspecified>
- tor (torso): tor<12D> (maternal effect, cold sensitive) PMID:12750336; tor<1>
- lilli (lilliputian): lilli<3E8> (anterior, germline clone) PMID:8770593
- ple (pale): ple<unspecified>; ple<1> PMID:3126282
- Shc (SHC-adaptor protein): Shc<BG> (germline clone, maternal effect) PMID:10882065; Shc<111-40> (germline clone, maternal effect) PMID:10882065
- Ca-alpha1D (Ca[2+]-channel protein alpha[[1]] subunit D): Ca-α1D<X10> PMID:9539432; Ca-α1D<X7> PMID:9539432
- retn (retained): retn<2> (germline clone) PMID:10477301; retn<1> (germline clone) PMID:10477301
- btdl (buttonhead like): btdl<EH564> PMID:8608920; btdl<EH763> PMID:8608920
- srp (serpent): srp<HO1> PMID:8625823

Further genes annotated to more specific terms (36):
aos apt ATP7 brk Cpsf160 Ctr1A cv-c dare dco dfc Dfd disco Dll dome EcR Egfr exd flz ftz Girdin gt hbn hrg Lpt Max
mor Oatp74D odd Ser slp1 sls spen Stat92E stout Syx1A ttk

Phenotype: cephalopharyngeal skeleton
A group of connected sclerites of the anterior embryonic/larval digestive system (atrium, pharynx and dorsal pouch). The cibarial dilator muscles connect to the cephalopharyngeal skeleton to lift the roof of the pharynx and thereby widen its lumen (Jurgens, 1986).
Identifier: FBbt:00001845
Synonyms: cephalo-pharyngeal skeleton; CPS; larval head skeleton; mouth parts
Parent terms: is a cuticular specialization; part of embryonic head; part of larval head; part of larval digestive system
Child terms with annotated genes: mouth hook (34); dental sclerite (4); epipharyngeal sclerite (5); hypostomal sclerite (23); pharyngeal sclerite (37)
